Gene set: Sofosbuvir-Down Sars-Cov-2-S3-3
Species: Homo sapiens
Database: Enrichr library Enrichr Users Contributed Lists 2020
Set type: gene lists contributed by users
Resource: https://maayanlab.cloud/Enrichr

Up-regulated or higher (54):
- B2M (beta-2-microglobulin)
- BST2 (bone marrow stromal cell antigen 2)
- CCL5 (C-C motif chemokine ligand 5)
- CIMAP1B (ciliary microtubule associated protein 1B)
- CTSS (cathepsin S)
- DDX60 (DExD/H-box helicase 60)
- DTX3L (deltex E3 ubiquitin ligase 3L)
- EBI3 (Epstein-Barr virus induced 3)
- EFEMP1 (EGF-like fibulin extracellular matrix protein 1)
- EIF2AK2 (eukaryotic translation initiation factor 2 alpha kinase 2)
- GBP1 (guanylate binding protein 1)
- GBP2 (guanylate binding protein 2)
- GBP3 (guanylate binding protein 3)
- HELZ2 (helicase with zinc finger 2)
- HERC6 (HECT and RLD domain containing E3 ubiquitin protein ligase family member 6)
- ICAM1 (intercellular adhesion molecule 1)
- IFI35 (interferon induced protein 35)
- IFI44 (interferon induced protein 44)
- IFI44L (interferon induced protein 44 like)
- IFIH1 (interferon induced with helicase C domain 1)
- IFIT1 (interferon induced protein with tetratricopeptide repeats 1)
- IFIT1B (interferon induced protein with tetratricopeptide repeats 1B)
- IFIT2 (interferon induced protein with tetratricopeptide repeats 2)
- IFIT3 (interferon induced protein with tetratricopeptide repeats 3)
- IFITM2 (interferon induced transmembrane protein 2)
- IFITM3 (interferon induced transmembrane protein 3)
- IRF9 (interferon regulatory factor 9)
- ISG15 (ISG15 ubiquitin like modifier)
- ISG20 (interferon stimulated exonuclease gene 20)
- LAMP3 (lysosome associated membrane protein 3)
- LAP3 (leucine aminopeptidase 3)
- MAP2 (microtubule associated protein 2)
- MMD (monocyte to macrophage differentiation associated)
- NMI (N-myc and STAT interactor)
- OASL (2'-5'-oligoadenylate synthetase like)
- PLSCR1 (phospholipid scramblase 1)
- PNPT1 (polyribonucleotide nucleotidyltransferase 1)
- REC8 (REC8 meiotic cohesin complex component)
- SAMD9L (sterile alpha motif domain containing 9 like)
- SAMHD1 (SAM and HD domain containing deoxynucleoside triphosphate triphosphohydrolase 1)
- SLPI (secretory leukocyte peptidase inhibitor)
- SP100 (SP100 nuclear body protein)
- SP110 (SP110 nuclear body protein)
- TDRD7 (tudor domain containing 7)
- TFPI2 (tissue factor pathway inhibitor 2)
- THEMIS2 (thymocyte selection associated family member 2)
- TRANK1 (tetratricopeptide repeat and ankyrin repeat containing 1)
- TRIM14 (tripartite motif containing 14)
- TRIM21 (tripartite motif containing 21)
- UBA7 (ubiquitin like modifier activating enzyme 7)
- UBE2L6 (ubiquitin conjugating enzyme E2 L6)
- USP18 (ubiquitin specific peptidase 18)
- USP41P (ubiquitin specific peptidase 41, pseudogene)
- XAF1 (XIAP associated factor 1)
